Organism: Mus musculus
Source: miEAA, GO Annotations indirect mature

microRNAs (12):
- mmu-miR-136-5p
- mmu-miR-1903
- mmu-miR-207
- mmu-miR-297b-3p
- mmu-miR-340-5p
- mmu-miR-362-5p
- mmu-miR-376c-3p
- mmu-miR-425-5p
- mmu-miR-466a-3p
- mmu-miR-466d-3p
- mmu-miR-466e-3p
- mmu-miR-467g

microRNA set: regulation of glomerular filtration (GO:0003093)
